GO term: intracellular ammonium homeostasis
Species: Sus scrofa
Database: Gene Ontology annotations
Description: A homeostatic process involved in the maintenance of a steady state level of ammonium within a cell.
Identifier: GO:0097275
Synonyms: cellular ammonia homeostasis; cellular ammonium homeostasis
Parent terms: is a intracellular chemical homeostasis; is a ammonium homeostasis
Aspect: biological process
Evidence codes: ISS sequence or structural similarity

Genes annotated directly (1):
- GLUL (glutamate-ammonia ligase): involved in, ISS
